Organism: Mus musculus
Source: Gene Ontology annotations
Aspect: biological process
Evidence codes: IEA electronic annotation; IMP mutant phenotype; ISO sequence orthology

Genes annotated directly (3):
- Fa2h (fatty acid 2-hydroxylase): acts upstream of or within, IMP PMID:21628453
- Gsdma3 (gasdermin A3): acts upstream of or within, IMP PMID:15737203
- Gata6 (GATA binding protein 6): involved in, IEA; ISO

GO term: sebaceous gland cell differentiation
The process in which a relatively unspecialized epidermal cell acquires the specialized features of a sebaceous gland cell.
Identifier: GO:0001949
Parent terms: is a epidermal cell differentiation; part of sebaceous gland development
